# Irbp (Inverted repeat-binding protein)

Organism: Drosophila melanogaster
Source: ChIP-Atlas target genes
Method: ChIP-seq peaks within 5 kb of the transcription start site, averaged over public experiments; at most 1,000 genes are listed

Genes ranked by mean peak score (54):
- Hsp70Bc (Heat shock protein 70 Bc)
- Hsp70Bb (Heat shock protein 70 Bb)
- Hsp70Bbb (Heat shock protein 70 Bbb)
- Hsp70Ba (Heat shock protein 70 Ba)
- CG5608 (uncharacterized protein)
- CG17167 (uncharacterized protein)
- CG12115 (uncharacterized protein)
- CG12106 (uncharacterized protein)
- CG12057 (uncharacterized protein)
- CG12056 (uncharacterized protein)
- ctrip (circadian trip)
- Hr78 (Hormone-receptor-like in 78)
- Est-Q (Esterase Q)
- Rpn9 (Regulatory particle non-ATPase 9)
- Hmgcr (HMG Coenzyme A reductase)
- CG15734 (uncharacterized protein)
- CG6220 (uncharacterized protein)
- Cka (Connector of kinase to AP-1)
- frac (faulty attraction)
- CG14837 (uncharacterized protein)
- Pdha (Pyruvate dehydrogenase E1 alpha subunit)
- HnRNP-K (Heterogeneous nuclear ribonucleoprotein K)
- CG11131 (uncharacterized protein)
- Cnep1r1 (CTD nuclear envelope phosphatase 1 regulatory subunit 1)
- l(2)k14505 (lethal (2) k14505)
- CG8671 (uncharacterized protein)
- CG8679 (uncharacterized protein)
- CG8677 (uncharacterized protein)
- Atg18b (Autophagy-related 18b)
- ro (rough)
- T48 (Transcript 48)
- CG5500 (uncharacterized protein)
- CG12535 (uncharacterized protein)
- ms(3)K81 (male sterile (3) K81)
- Rb97D (Ribonuclear protein at 97D)
- CHES-1-like (Checkpoint suppressor 1-like)
- SPR (Sex peptide receptor)
- Naam (Nicotinamide amidase)
- CG3168 (uncharacterized protein)
- Caf1-180 (Chromatin assembly factor 1, p180 subunit)
- CG8034 (uncharacterized protein)
- mtd (mustard)
- CG14797 (uncharacterized protein)
- Nurf-38 (Nucleosome remodeling factor - 38kD)
- CG4622 (uncharacterized protein)
- CG11414 (uncharacterized protein)
- l(1)G0004 (lethal (1) G0004)
- jb (jean-baptiste)
- br (broad)
- spt4 (spt4)
- Iswi (Imitation SWI)
- CG33672 (uncharacterized protein)
- Mvk (Mevalonate kinase)
- CG42749 (uncharacterized protein)
